# PMC9618568-41467 2022 34255 MOESM4 ESM.xlsx-TAL1-Unnamed 0 TAL1

Organism: Homo sapiens
Source: Enrichr library Rummagene transcription factors
Set type: gene sets mined from supplementary tables of open-access papers
Resource: https://rummagene.com/

Genes (1420):
AASS, ABAT, ABCA5, ABCC2, ABCC4, ABCC5, ABCC6, ABHD17C, ABHD6, ABI3BP, ABTB2, ABTB3, ACAA1, ACACB, ACAD11, ACADVL, ACAT1, ACMSD, ACO1, ACOT11, ACOX1, ACP3, ACSF2, ACSL4, ACSM2A,
ACSM2B, ACSS1, ACSS2, ACSS3, ACTB, ACTG1, ACTN4, ACY1, ACYP1, ACYP2, ADAM9, ADAMTS17, ADAMTS9, ADCY9, ADD1, ADGRF5, ADGRL2, ADGRV1, ADHFE1, ADK, AEBP2, AFF1, AFM, AFMID, AGBL4,
AGMO, AGPAT3, AGPAT4, AGXT2, AHCYL1, AHCYL2, AHDC1, AHNAK, AIG1, AK3, AK4, AK4P3, AKAP13, AKAP6, ALDH1A2, ALDH3A2, ALDH4A1, ALDH6A1, ALDOB, AMMECR1, AMN, AMY1A, AMY1B, AMY1C, AMY2A,
AMY2B, ANK2, ANK3, ANKRD11, ANKRD12, ANKRD28, ANKRD33B, ANKRD6, ANKS1A, ANKS1B, ANPEP, AP1S3, AP3B1, AP3D1, APBB2, APP, ARB2A, ARFGEF3, ARHGAP10, ARHGAP18, ARHGAP24, ARHGAP29, ARHGAP32, ARHGAP42, ARHGAP6,
ARHGAP8, ARHGEF10L, ARHGEF3, ARHGEF38, ARID1B, ARL15, ARMC2, ARMCX4, ARNT2, ARRDC3, ARSB, ARSJ, ASAP1, ASB3, ASPA, ASPH, ASRGL1, ASS1, ASXL3, ATF7IP2, ATG10, ATP11A, ATP11C, ATP13A3, ATP1A1,
ATP1B1, ATP1B3, ATP2B4, ATP2C1, ATP6V0A1, ATP6V0D2, ATP8B4, ATXN7L1, AUH, AUTS2, AVIL, B2M, B4GALNT3, BACE2, BACH2, BAIAP2, BBOX1, BBS9, BCKDHB, BCL2, BCL7C, BDH1, BEND7, BHLHE40, BHMT2,
BICC1, BICD1, BICDL1, BLNK, BMERB1, BMPR1B, BNC2, BNIP3L, BOD1L1, BRD9, BRINP3, BRWD1, BTD, C1GALT1, C2CD5, C5AR1, C8orf44-SGK3, CA10, CAB39, CABLES1, CABP1, CACHD1, CACNA1D, CACNA1E, CACNA2D1,
CACNA2D3, CACNB2, CADPS2, CALB1, CALCR, CALD1, CALM1, CALM2, CAMK2D, CAMK2G, CAMK2N1, CAMKMT, CAMSAP2, CAPN2, CAPN3, CAPS2, CARMIL1, CASK, CASR, CBLB, CCDC146, CCDC148, CCDC171, CCDC178, CCDC198,
CCDC50, CCDC66, CCDC7, CCND3, CCNH, CCNL1, CCNL2, CCSER1, CD2AP, CDC14A, CDC14B, CDC14C, CDH2, CDH9, CDHR3, CDK10, CDK14, CDK17, CDK8, CDKL1, CECR2, CELSR1, CEMIP2, CEP120, CEP135,
CEP70, CERS4, CERT1, CFAP221, CFAP70, CFI, CGNL1, CHD6, CHDH, CHKA, CHL1, CHRM3, CIT, CKB, CLCN3, CLCN5, CLCNKA, CLCNKB, CLDN14, CLDN16, CLEC16A, CLIC4, CLINT1, CLMN, CLUH,
CMBL, CMC1, CMIP, CMTM4, CMTM8, CNIH3, CNNM2, CNOT6L, CNTN1, CNTN4, CNTNAP3, CNTNAP3B, CNTNAP3C, COL18A1, COL27A1, COL28A1, COL4A2, COL4A3, COL4A4, COL5A2, COL6A1, COL8A1, COX10, CPEB3, CPEB4,
CPLANE1, CPVL, CREB3L2, CRTC1, CRYBG1, CRYL1, CSGALNACT1, CSNK1D, CSPP1, CSRNP3, CTAGE1, CTAGE15, CTAGE4, CTAGE6, CTAGE8, CTAGE9, CTIF, CTSH, CTTNBP2, CUBN, CUX1, CXCL12, CYFIP2, CYP3A5, CYP4A11,
CYP4A22, CYP4F3, CYP7B1, CYS1, D2HGDH, DAAM1, DAB1, DAB2, DACH1, DAPK1, DBT, DCDC2, DDAH1, DDB1, DDX17, DENND1B, DENND2A, DENND5B, DEPTOR, DHRS3, DHRSX, DHTKD1, DIAPH2, DICER1, DIP2C,
DISP1, DIXDC1, DLG2, DLG3, DMGDH, DMTF1, DMXL1, DMXL2, DNAH14, DNAH7, DNAI7, DNAJC11, DNAJC19, DNAJC6, DNASE1, DNM1L, DNM3, DNMT3A, DOCK1, DOCK3, DOCK4, DOCK5, DOCK7, DOCK8, DOK6,
DOT1L, DPEP1, DPH6, DPY19L2, DPY19L2P1, DPY19L2P2, DPYS, DSCAML1, DSE, DSP, DST, DTWD1, DUSP1, DUSP9, DYNC2LI1, DZIP1, EBNA1BP2, EDA, EEA1, EEF1A1, EEF1A1P5, EEFSEC, EEIG1, EFHD1, EFNA5,
EGF, EGFR, EHF, EHHADH, EIF5B, ELL2, ELOVL6, ELOVL7, EML4, EMX1, ENOX1, ENPEP, ENSA, ENTPD5, ENTREP2, EPAS1, EPB41L1, EPB41L3, EPB41L4B, EPHA4, EPM2A, EPN1, EPS8, EPS8L2, ERBB3,
ERBB4, ERC1, ERICH1, ERRFI1, ESPN, ESRP1, ESRRB, ESRRG, ESYT2, ETFDH, ETNK1, ETV6, EVA1A, EVC, EXPH5, EYA2, EYA3, EZR, F11, FAM107B, FAM110B, FAM13A, FAM171A1, FAM184A, FAM20C,
FAM227B, FANCC, FARP1, FARS2, FAT1, FAXDC2, FBP1, FBXL4, FBXL7, FBXO21, FECH, FERMT2, FGD4, FGF13, FGF14, FGF9, FGFR2, FGFR3, FGGY, FHIP1A, FHIT, FHOD3, FIGN, FIP1L1, FLNB,
FMN1, FMO4, FN3K, FNBP1, FNDC3A, FNIP1, FOSL2, FOXN3, FOXO1, FOXO3, FOXP2, FRAS1, FREM2, FRMD3, FRMD4A, FRMD4B, FRS2, FRY, FSTL4, FTCD, FTL, FUT8, FXYD2, FYB2, FYRD1,
G6PC1, GABPB2, GABRB1, GAD1, GADD45A, GAK, GALM, GALNT10, GALNT11, GALNT18, GALNT2, GANC, GAREM1, GATA3, GCGR, GCNT2, GDA, GDAP1, GGNBP2, GIGYF2, GIPC2, GLCCI1, GLCE, GLDC, GLIS1,
GLRX, GLS, GLYAT, GMPR, GNA12, GNAI1, GNAS, GNB1, GNG12, GNG7, GNGT1, GNPTAB, GOLGA4, GOLGB1, GOLM1, GON4L, GOSR2, GOT1, GP2, GPAT3, GPATCH2L, GPC3, GPC5, GPC6, GPHN,
GPI, GPR137B, GPR155, GPR75-ASB3, GPRIN3, GPX3, GRAMD1B, GRAMD1C, GRAMD2B, GRB10, GRHL2, GRIK2, GRIP1, GRM1, GSAP, GSE1, GSR, GSTO2, GTF2H2, GTF2H2C, GTF2H2C_2, GTF3C1, GUCY1A1, HAGH, HDAC4,
HDAC6, HDAC9, HEATR5A, HECW1, HGD, HIBADH, HIF1A, HIP1, HIPK3, HIVEP2, HIVEP3, HMCN1, HMGN3, HNF4A, HNRNPA2B1, HOGA1, HOXB3, HPCAL1, HPD, HPN, HPRT1, HS6ST2, HSD17B4, HSP90AA1, HSP90AA4P,
HSP90B1, HSP90B2P, HSPD1, HYCC2, ICA1, ID2, IDH2, IGFBP7, IGSF11, IGSF3, IL15, IL1RAPL2, IL6R, IL6ST, IMMP1L, IMMP2L, IMPA2, INPP4A, INPP4B, INSR, INTS10, INTS6, INVS, IP6K2, IQCJ-SCHIP1,
IQGAP2, IRS1, ITFG2, ITGA1, ITGA6, ITGAV, ITGB1, ITGB1BP1, ITGB3BP, ITGB8, ITPR1, ITPR2, ITPRID2, ITSN1, ITSN2, JARID2, KANK1, KAT2B, KAT6B, KATNAL2, KAZN, KCNIP4, KCNJ1, KCNJ15, KCNK1,
KCNK5, KCNMB2, KCNQ1, KCTD1, KCTD16, KDM2B, KDM4B, KHDRBS3, KIAA1549, KIDINS220, KIF13A, KIF13B, KIF16B, KIF21A, KITLG, KL, KLF12, KLF13, KLF6, KLF7, KLHL13, KLHL20, KLHL24, KLHL3, KLHL32,
KNG1, KSR2, KTN1, L3MBTL4, LAMA1, LAMA5, LAMB1, LARGE1, LARP4, LATS2, LEKR1, LETMD1, LHX1, LIFR, LIMA1, LIMCH1, LIMS1, LIN52, LIN7A, LIPA, LLGL2, LMO7, LNPEP, LNX1, LONRF2,
LPIN1, LPIN2, LPP, LRBA, LRMDA, LRP1B, LRP2, LRP5, LRP6, LRRC28, LRRFIP1, LUC7L2, LUZP1, LYPD6, LYPD6B, LYPLAL1, MACC1, MACROD1, MACROD2, MAF, MAGED1, MAGI1, MAGI2, MAL, MALRD1,
MALT1, MAN1A1, MAP3K13, MAP3K3, MAP4K3, MAP4K4, MAPK4, MAPT, MAST2, MBNL2, MBNL3, MBOAT2, MCF2L, MCU, MECOM, MEF2C, MEGF9, MERTK, MET, METTL25, MFAP3L, MFF, MFHAS1, MGAT4A, MGAT5,
MGLL, MGME1, MGMT, MIA2, MIB1, MICU1, MICU3, MID1, MIOX, MIPEP, MKLN1, MLLT3, MLLT6, MLXIPL, MME, MNAT1, MOB1B, MOB3B, MOK, MPC1, MPDZ, MPP7, MPPE1, MROH7, MRPL33,
MRPS6, MSANTD2, MSH2, MSI2, MSN, MSR1, MSRA, MST1, MST1L, MTCL1, MTERF1, MTHFD2L, MTHFS, MTOR, MTR, MTURN, MTX2, MUC1, MYH10, MYLK, MYO10, MYO15B, MYO1B, MYO1D, MYO1E,
MYO3B, MYO5A, MYO5B, MYO5C, MYO6, MYO9A, MYOF, MYRFL, N4BP2L2, NAA16, NAAA, NAALADL2, NAIP, NAPB, NAV2, NBEA, NCKAP5, NCOA1, NCOA2, NCOA7, NDRG1, NEDD4, NELL1, NEO1, NFE2L1,
NFYC, NHLRC3, NHS, NINL, NLGN1, NMD3, NME5, NMT1, NNT, NOS1, NOX4, NPAS2, NPAS3, NPL, NPLOC4, NPY1R, NQO2, NR3C1, NR3C2, NRCAM, NRK, NRP1, NT5C2, NTRK2, NUCKS1,
NUDT4, NUP88, OBSL1, OCLN, OPCML, OPHN1, OPTN, OSBP2, OSBPL3, OSBPL8, OVOL2, OXCT1, OXR1, P3H2, P4HA2, PACRG, PAH, PALLD, PALM, PALM2AKAP2, PALS1, PAPLN, PAPPA, PAPSS2, PAQR5,
PARD3, PARP14, PARP4, PAWR, PAX2, PAX8, PBX1, PBX3, PCCA, PCDH15, PCDH9, PCK1, PCMTD1, PCNX2, PCSK5, PDCD4, PDE10A, PDE1A, PDE1C, PDE3A, PDE3B, PDE4D, PDE4DIP, PDE7A, PDE7B,
PDE8A, PDE8B, PDE9A, PDGFC, PDK4, PDLIM5, PDZD2, PDZD8, PDZK1, PDZK1P1, PEAK1, PEPD, PER1, PFKFB2, PGAP6, PGPEP1, PHACTR1, PHACTR2, PHF21B, PHLDB2, PIAS2, PICALM, PIK3C2G, PIK3R1, PITPNC1,
PKP4, PLA2G12A, PLA2R1, PLCB1, PLCB4, PLCG2, PLCL1, PLCL2, PLD1, PLEKHA1, PLEKHA5, PLEKHA6, PLEKHH2, PLG, PLIN5, PLOD2, PLPP1, PLPP3, PLPPR1, PLXNB2, PODXL, POGZ, POLD3, POR, POU3F3,
PPARA, PPARG, PPARGC1A, PPFIA2, PPFIBP1, PPIG, PPM1E, PPM1K, PPM1L, PPP1CB, PPP1R13B, PPP1R16B, PPP1R21, PPP2R1B, PPP2R2B, PPP4R1, PRDM16, PRDM4, PRICKLE2, PRKAA2, PRKAG2, PRKCA, PRKCH, PRKCQ, PRKCZ,
PRKD1, PRKG1, PRKX, PRKY, PRLR, PRODH2, PRPF38B, PRRG1, PRSS23, PRUNE2, PRXL2A, PSMA1, PSME4, PTBP3, PTGER3, PTGR1, PTH1R, PTH2R, PTMA, PTPN1, PTPN14, PTPN4, PTPRD, PTPRJ, PTPRK,
PTPRM, PUM2, PXN, R3HDM1, RAB11FIP3, RABGAP1L, RAI14, RALBP1, RALGPS1, RANBP17, RANBP2, RANBP3L, RAP1A, RAP1B, RAP1BL, RAP1GAP, RAP1GAP2, RAP2C, RAPGEF2, RAPGEF3, RAPH1, RASGEF1B, RASGRF2, RASSF4, RBFOX1,
RBM20, RBM25, RBMS3, RBMX, RBPMS, RCAN1, RCAN2, RDX, RERE, RERG, RESF1, RETREG1, RFFL, RFX7, RGL1, RGL3, RGN, RGS12, RGS6, RGS7, RHBDD1, RHBG, RHOBTB1, RHOBTB3, RIMBP2,
RIMS2, RIN2, RNF150, RNF152, RNF19A, RNF212B, RNF213, RNF24, RNF43, RNPC3, ROCK2, RORA, RP1, RPL13, RPS4X, RPS6KA3, RPS6KA6, RRAGD, RRAS2, RREB1, RSU1, RTTN, RUFY3, SACK1B, SAFB2,
SAMD12, SAMD5, SASH1, SAT1, SAT2, SCIN, SCMH1, SCN2A, SCN7A, SCNN1A, SDK1, SEC14L1, SEMA3C, SEMA5A, SEMA6D, SEPTIN11, SEPTIN6, SF1, SF3B1, SFPQ, SFRP1, SFXN1, SFXN2, SFXN5, SGCE,
SGIP1, SGK1, SGK2, SGK3, SGMS1, SGPP1, SGPP2, SGSM1, SH3BP2, SH3BP4, SH3BP5, SH3D19, SH3GL2, SH3PXD2A, SH3RF1, SH3TC1, SH3YL1, SHB, SHISA9, SHMT1, SHROOM3, SHROOM4, SIK2, SIL1, SIM1,
SIM2, SIPA1L1, SIPA1L3, SKAP1, SKIL, SLC12A1, SLC12A2, SLC12A3, SLC12A6, SLC13A1, SLC13A3, SLC15A2, SLC16A10, SLC16A12, SLC16A4, SLC16A7, SLC16A9, SLC17A1, SLC17A3, SLC1A1, SLC20A2, SLC22A15, SLC22A23, SLC22A3, SLC22A5,
SLC22A6, SLC22A8, SLC25A12, SLC25A33, SLC25A37, SLC25A42, SLC25A48, SLC27A2, SLC28A1, SLC2A13, SLC2A9, SLC34A1, SLC36A2, SLC36A4, SLC38A2, SLC39A10, SLC39A11, SLC39A14, SLC3A1, SLC44A1, SLC47A1, SLC47A2, SLC4A4, SLC4A7, SLC5A10,
SLC5A12, SLC5A3, SLC60A1, SLC60A2, SLC66A2, SLC6A13, SLC6A16, SLC7A7, SLC7A8, SLC8A1, SLCO3A1, SLCO4C1, SLIT2, SLX4IP, SMAD3, SMARCC1, SMG6, SMIM8, SMS, SNRNP70, SNTB1, SNTB2, SNX29, SNX29P2, SNX30,
SOBP, SORBS1, SORBS2, SORCS1, SORL1, SOX5, SOX6, SPAG16, SPAG17, SPAG9, SPATA13, SPATS2, SPATS2L, SPEN, SPIN1, SPOCK1, SPP1, SPTBN1, SREBF2, SRGAP3, SRRM2, SRSF10, SSBP2, SSH2, ST3GAL1,
ST3GAL4, ST6GAL1, STARD8, STIM1, STIM2, STK3, STK32A, STK32B, STK33, STK39, STPG2, STRBP, STX3, STXBP4, SUCLG1, SUGCT, SULF2, SULT1C2, SUSD1, SUSD4, SVIL, SYNE1, SYNE2, SYTL2, SYTL4,
TACC2, TAFA1, TAFA2, TANC1, TANC2, TAOK3, TBC1D1, TBC1D14, TBC1D19, TBC1D24, TBC1D32, TBC1D4, TBC1D9, TBCD, TBL1X, TBL1Y, TBX2, TCAIM, TCF4, TCIM, TDRD3, TEAD1, TENM1, TENM4, TENT2,
TFAP2B, TFB1M, TFCP2, TFEB, TGFBR1, TGFBR2, TGFBR3, THOC2, THRB, THSD4, THSD7A, TIAM2, TIMP3, TINAG, TJP1, TJP2, TLE1, TM7SF3, TMBIM6, TMCC1, TMEM101, TMEM116, TMEM14B, TMEM14C, TMEM14DP,
TMEM14EP, TMEM164, TMEM178B, TMEM207, TMEM232, TMEM245, TMEM45B, TMEM51, TMEM63A, TMEM65, TMEM72, TMPRSS2, TMTC1, TMTC2, TNFRSF14, TNFRSF19, TNIK, TNRC6B, TNRC6C, TNS1, TNS3, TOB2, TOM1L2, TOX3, TPCN1,
TPD52, TPM1, TPST1, TRA2A, TRABD2B, TRAK1, TRIM2, TRMT9B, TRPC1, TRPM3, TRPM4, TRPM6, TRPM7, TRPV1, TRPV4, TSC22D1, TSPAN14, TSPAN5, TTC14, TTC28, TTC3, TTC38, TTC7A, TTYH3, TUBGCP2,
TUBGCP3, TULP3, TULP4, TVP23B, TVP23C, TVP23C-CDRT4, UACA, UBE2E2, UBE2E3, UBE2H, UBE3D, UBR4, UGCG, UGT2B10, UGT2B11, UGT2B15, UGT2B17, UGT2B28, UGT2B4, UGT2B7, UGT8, ULK4, UMAD1, UMOD, UNC5C,
UPB1, UPP2, UQCRC2, URI1, USP13, USP2, USP25, USP53, UST, UTRN, VAV2, VCL, VDR, VEGFA, VMP1, VPS13A, VSIG10, VWA8, WASH2P, WASH3P, WASH4P, WASH6P, WASHC1, WBP1L, WBP2NL,
WDFY2, WDFY3, WDR6, WDR72, WIPF1, WLS, WNK4, WSB1, WWC2, WWOX, WWTR1, XPA, XPC, XRCC4, XYLB, YBX3, YPEL2, YY1AP1, ZBTB1, ZBTB16, ZBTB20, ZBTB38, ZBTB44, ZC3H12C, ZDHHC14,
ZEB1, ZFAND5, ZFAT, ZKSCAN1, ZMAT1, ZMIZ1, ZMYND8, ZNF267, ZNF385B, ZNF483, ZNF518A, ZNF532, ZNF618, ZNF804B, ZNF836, ZNF841, ZNF880, ZRANB2, ZSWIM6, ZYG11A

Study: PMC9618568
